Gene list: renal inner medulla
Species: Homo sapiens
Database: Harmonizome dataset TISSUES Text-mining Tissue Protein Expression Evidence Scores
Description: The inner part of the substance of the kidney, composed chiefly of collecting tubule elements, loops of Henle, and vasa recta, organized grossly into pyramids. (BRENDA Tissue and Enzyme Source Ontology, BTO_0001745)
Set type: tissue
Association: protein-tissue associations from automated text-mining of biomedical literature
Measurement: association by text-mining

Genes (63):
AQP2 AKR1B1 SLC14A2 CLCNKA AQP1 AQP3 GDPD5 NFAT5 AFMID AVPR2 MRE11 SORD AVP CHDH AQP4 SLC26A7 HSPA1A SLC14A1 NOS1 SNAPIN H2AX BSND LPCAT3 VAMP1 KCNA6
GADD45A SCN10A PTGS2 CYS1 CRYAB CHEK1 ADCY5 ATM GADD45G STX4 RER1 FXYD5 AGL ADCY3 VAPA DLD RAD50 TALDO1 VAMP2 MC3R SLC12A1 PTGIS HCN1 PTGS1 PTMS
HCN2 PLA2G1B DECR1 NLE1 KCNA1 PROM1 PPARD DNAH8 MMUT SGK1 HIF1A ACTB ACTG1
